FGR (FGR proto-oncogene, Src family tyrosine kinase)
Homo sapiens, KEA3, GTEx.coexp library

Content: genes co-expressed with the kinase across GTEx samples

Co-expressed genes (300):
ABTB1, ACAP1, ADAM8, ADGRE1, ADGRE2, ADGRE3, ADGRG3, AGTRAP, ALOX5, ALOX5AP, ALPL, AOAH, AOAH-IT1, AP5B1, APBB1IP, APOBEC3A, APOBR, AQP9, ARHGAP15, ARHGAP25, ARHGAP30, ARHGAP9, ARHGDIB, ARL11, ARRB2,
B9D2, BIN2, BMX, BST1, C16orf54, C19orf38, C1orf162, C3AR1, C3orf62, C3orf86P, C5AR2, CARD8-AS1, CARD9, CASP8, CCNJL, CCR1, CCR2, CD300C, CD300LF, CD33, CD53, CDA, CDC42SE1, CEACAM21, CEACAM3,
CEACAM4, CFP, CIDEB, CKLF, CLEC12A, CLEC4A, CLEC4D, CLEC4E, CLEC7A, CORO1A, COTL1, CPPED1, CR1, CSF2RA, CSF2RB, CSF3R, CSNK1A1L, CST7, CXCR1, CXCR2, CYB5R4, CYBA, CYBC1, CYRIB, CYTH4,
DHRS13, DOK3, DPEP2, DYSF, EVI2B, FAM157A, FCER1G, FCGR1A, FCGR1BP, FCGR2A, FERMT3, FFAR2, FGD3, FLOT2, FMNL1, FPR1, FPR2, FRAT1, FRAT2, FUT7, FYB1, GAPT, GCA, GIMAP2, GLIPR2,
GLT1D1, GMFG, GMIP, GPR132, GPR141, GPR65, GPR84, GPSM3, GRK6, H3-3A, HBA2, HBB, HCG27, HCK, HCLS1, HK3, HLA-C, HRH2, ICAM3, IFITM2, IGFLR1, IGSF6, IL10RB, IL17RA, IL18R1,
IL18RAP, IMPDH1, IRAK3, ITGAM, ITGAX, ITGB2, ITGB2-AS1, JAK3, JAML, KCNE1, KCNE3, KCNH7, KIAA0825, LAPTM5, LAT2, LCP1, LILRA1, LILRA2, LILRA5, LILRA6, LILRB2, LILRB3, LINC00243, LINC00528, LINC00937,
LINC01270, LINC01410, LINC01506, LINC02285, LINC02649, LINC02908, LITAF, LPAR2, LRRC25, LST1, LYN, MAPK14, MCEMP1, MCTP2, MEFV, MILR1, MKNK1-AS1, MNDA, MSL3, MSRB1, MXD3, MYD88, MYO1F, NAIP, NCF1,
NCF1B, NCF1C, NCF2, NCF4, NCF4-AS1, NCR1, NFAM1, NFE2, NFE4, NHSL2, NLRC4, NLRP12, NME8, NMI, NPL, OSCAR, OSTF1, P2RY13, PADI4, PEAK3, PELATON, PGS1, PIK3CD, PIK3CD-AS1, PIK3CG,
PIK3R5, PILRA, PIRAT1, PLBD1, PLXNC1, PPM1M, PPP1R3D, PRAM1, PROK2, PSMB8-AS1, PSTPIP1, PTAFR, PTPRC, PYCARD, PYGL, QTGAL, RAC2, RARA-AS1, RASGRP4, REM2, RGL4, RGS18, RGS19, RHOG, RIN3,
RIPOR2, RNF149, RNF166, RPS6KA1, S100Z, S1PR4, SAMSN1, SECTM1, SELL, SELPLG, SENCR, SHKBP1, SIGLEC10, SIGLEC14, SIGLEC5, SIGLEC7, SIGLEC9, SIRPB1, SIRPB2, SLA, SLC11A1, SLC12A5-AS1, SLC12A9, SLC22A4, SLC9A8,
SLCO4C1, SMAP2, SNX20, SOWAHD, SP110, SPI1, SRGN, ST20, ST8SIA4, STK17B, STX11, STXBP2, TASL, TBXAS1, THEMIS2, TIPE2, TLR1, TLR2, TLR4, TLR5, TLR6, TLR8, TMEM71, TNFRSF10C, TNFSF13B,
TNFSF8, TPK1, TREM1, TREML2, TREML3P, TSEN34, TUBB1, TYROBP, UBXN2B, UNC13D, USB1, USP15, VASP, VAV1, VIM-AS1, VNN2, VSIR, VSTM1, WAS, XKR8, XPO6, ZDHHC18, ZNF230, ZNF467, ZNF746
